GO term: nuclear export signal receptor activity
Species: Sus scrofa
Database: Gene Ontology annotations
Description: Combining with a nuclear export signal (NES) on a cargo to be transported, to mediate transport of a the cargo through the nuclear pore, from the nuclear lumen to the cytoplasm. The cargo can be either a RNA or a protein.
Identifier: GO:0005049
Synonyms: NES receptor
Parent terms: is a nucleocytoplasmic carrier activity
Aspect: molecular function
Evidence codes: IBA biological aspect of ancestor; IEA electronic annotation

Genes annotated directly (4):
- TNPO3 (transportin 3): enables, IBA
- IPO13 (importin 13): enables, IBA
- NUP42 (nucleoporin 42): enables, IBA; IEA
- CSE1L (chromosome segregation 1 like): enables, IBA

Genes annotated directly: enables, IEA (5):
CALR XPO7 NUP214 XPO6 EIF4ENIF1

Genes annotated directly: enables, IEA; IBA (4):
- RANBP17 (RAN binding protein 17)
- XPO1 (exportin 1)
- XPO4 (exportin 4)
- XPO5 (exportin 5)
